Set: abnormal heart ventricle wall thickness
Species: Mus musculus (genes given as human orthologs)
Database: Harmonizome dataset MPO Gene-Phenotype Associations
Description: anomaly in the depth of the cardiac wall of the heart ventricles (Mammalian Phenotype Ontology, MP_0020135)
Link: http://www.informatics.jax.org/searches/Phat.cgi?id=MP:0020135
Set type: phenotype
Association: gene-phenotype associations from phenotyping studies of knockout mice
Measurement: association by various assays depending on phenotype

Genes (110):
- ABL1 (ABL proto-oncogene 1, non-receptor tyrosine kinase)
- ACE2 (angiotensin converting enzyme 2)
- ADAM17 (ADAM metallopeptidase domain 17)
- ADGRG6 (adhesion G protein-coupled receptor G6)
- ADM (adrenomedullin)
- AGTR2 (angiotensin II receptor type 2)
- ATP2A2 (ATPase sarcoplasmic/endoplasmic reticulum Ca2+ transporting 2)
- BCL6 (BCL6 transcription repressor)
- BIN1 (bridging integrator 1)
- CALR (calreticulin)
- CAPN2 (calpain 2)
- CASQ2 (calsequestrin 2)
- CAV1 (caveolin 1)
- CAV3 (caveolin 3)
- CERT1 (ceramide transporter 1)
- CRK (CRK proto-oncogene, adaptor protein)
- DLC1 (DLC1 Rho GTPase activating protein)
- ELOA (elongin A)
- EP300 (EP300 lysine acetyltransferase)
- EPAS1 (endothelial PAS domain protein 1)
- EPO (erythropoietin)
- EPOR (erythropoietin receptor)
- ERBB2 (erb-b2 receptor tyrosine kinase 2)
- FENDRR (FOXF1 adjacent non-coding developmental regulatory RNA)
- FGF16 (fibroblast growth factor 16)
- FGFR2 (fibroblast growth factor receptor 2)
- FKBP1A (FKBP prolyl isomerase 1A)
- FKBP1B (FKBP prolyl isomerase 1B)
- GAB1 (GRB2 associated binding protein 1)
- GATA4 (GATA binding protein 4)
- GATA5 (GATA binding protein 5)
- GJA1 (gap junction protein alpha 1)
- GRHL2 (grainyhead like transcription factor 2)
- GRK2 (G protein-coupled receptor kinase 2)
- GYS1 (glycogen synthase 1)
- HAND1 (heart and neural crest derivatives expressed 1)
- HDAC2 (histone deacetylase 2)
- HDAC7 (histone deacetylase 7)
- HEXIM1 (HEXIM P-TEFb complex subunit 1)
- HEY2 (hes related family bHLH transcription factor with YRPW motif 2)
- HHEX (hematopoietically expressed homeobox)
- HOPX (HOP homeobox)
- HOXA13 (homeobox A13)
- HOXB4 (homeobox B4)
- IDUA (alpha-L-iduronidase)
- IGF2R (insulin like growth factor 2 receptor)
- IGHMBP2 (immunoglobulin mu DNA binding protein 2)
- IL6 (interleukin 6)
- IL6ST (interleukin 6 cytokine family signal transducer)
- ITPA (inosine triphosphatase)
- JUN (Jun proto-oncogene, AP-1 transcription factor subunit)
- KDM6A (lysine demethylase 6A)
- KLK3 (kallikrein related peptidase 3)
- KRAS (KRas proto-oncogene, GTPase)
- LBX1 (ladybird homeobox 1)
- LDB3 (LIM domain binding 3)
- MED1 (mediator complex subunit 1)
- MED24 (mediator complex subunit 24)
- MEF2C (myocyte enhancer factor 2C)
- MEN1 (menin 1)
- MMP9 (matrix metallopeptidase 9)
- MOSPD3 (motile sperm domain containing 3)
- MYBPC3 (myosin binding protein C3)
- MYH10 (myosin heavy chain 10)
- MYH11 (myosin heavy chain 11)
- MYH6 (myosin heavy chain 6)
- NCOA6 (nuclear receptor coactivator 6)
- NCOR2 (nuclear receptor corepressor 2)
- NFAT5 (nuclear factor of activated T cells 5)
- NKX2-5 (NK2 homeobox 5)
- NOS3 (nitric oxide synthase 3)
- NRG1 (neuregulin 1)
- PAK4 (p21 (RAC1) activated kinase 4)
- PAX3 (paired box 3)
- PDCD1 (programmed cell death 1)
- PDGFA (platelet derived growth factor subunit A)
- PDLIM3 (PDZ and LIM domain 3)
- PEPD (peptidase D)
- PHC1 (polyhomeotic homolog 1)
- PLVAP (plasmalemma vesicle associated protein)
- PNMT (phenylethanolamine N-methyltransferase)
- PPARG (peroxisome proliferator activated receptor gamma)
- PTCD2 (pentatricopeptide repeat domain 2)
- PTPN11 (protein tyrosine phosphatase non-receptor type 11)
- RAF1 (Raf-1 proto-oncogene, serine/threonine kinase)
- RB1CC1 (RB1 inducible coiled-coil 1)
- RHEB (Ras homolog, mTORC1 binding)
- RXRA (retinoid X receptor alpha)
- RYR2 (ryanodine receptor 2)
- SGCG (sarcoglycan gamma)
- SHC1 (SHC adaptor protein 1)
- SLC2A4 (solute carrier family 2 member 4)
- SLC6A6 (solute carrier family 6 member 6)
- SLC8A1 (solute carrier family 8 member A1)
- SMAD7 (SMAD family member 7)
- SMTN (smoothelin)
- SOD2 (superoxide dismutase 2)
- SPEG (striated muscle enriched protein kinase)
- TAB1 (TGF-beta activated kinase 1 (MAP3K7) binding protein 1)
- TBX20 (T-box transcription factor 20)
- TEAD1 (TEA domain transcription factor 1)
- TNNI3 (troponin I3, cardiac type)
- TRIM54 (tripartite motif containing 54)
- TRIP11 (thyroid hormone receptor interactor 11)
- TXNRD2 (thioredoxin reductase 2)
- VEGFA (vascular endothelial growth factor A)
- XBP1 (X-box binding protein 1)
- YWHAE (tyrosine 3-monooxygenase/tryptophan 5-monooxygenase activation protein epsilon)
- ZFPM2 (zinc finger protein, FOG family member 2)
- ZMPSTE24 (zinc metallopeptidase STE24)
